# pentostatin

Organism: Homo sapiens
Source: DSigDB
Evidence: PubChem bioassay activity

Targets (1):
- DRD3 (dopamine receptor D3)
